Organism: Homo sapiens
Source: miEAA, miRTarBase mature

microRNAs (40):
hsa-miR-7154-3p hsa-miR-7854-3p hsa-miR-4534 hsa-miR-4424 hsa-miR-378g hsa-miR-28-5p hsa-miR-151a-5p hsa-miR-8082 hsa-miR-151b hsa-miR-4290 hsa-miR-3130-3p hsa-miR-4667-3p hsa-miR-6780a-3p hsa-miR-5585-3p hsa-miR-4793-3p hsa-miR-665 hsa-miR-18a-3p hsa-miR-642a-5p hsa-miR-335-5p hsa-miR-3139 hsa-miR-3938 hsa-miR-766-5p hsa-miR-708-5p hsa-miR-6894-5p hsa-miR-3689d
hsa-miR-183-3p hsa-miR-4452 hsa-miR-6851-5p hsa-miR-664b-5p hsa-miR-219a-2-3p hsa-miR-4802-5p hsa-miR-1470 hsa-miR-3134 hsa-miR-765 hsa-miR-642a-3p hsa-miR-4502 hsa-miR-3670 hsa-miR-5193 hsa-miR-219b-3p hsa-miR-642b-3p

microRNA set: SMYD1
